propionate catabolic process (GO:0019543)
Homo sapiens, miEAA, GO Annotations indirect mature

microRNAs (35):
hsa-miR-1297, hsa-miR-548ar-3p, hsa-miR-24-3p, hsa-miR-548ap-3p, hsa-let-7f-2-3p, hsa-miR-548a-3p, hsa-miR-1277-5p, hsa-miR-4482-3p, hsa-miR-330-3p, hsa-miR-548aa, hsa-miR-5582-3p, hsa-miR-26a-5p, hsa-miR-7159-3p, hsa-miR-190a-3p, hsa-miR-1185-1-3p, hsa-miR-33b-5p, hsa-miR-129-5p, hsa-miR-4465, hsa-miR-548t-3p, hsa-miR-26a-1-3p, hsa-miR-3163, hsa-miR-16-5p, hsa-miR-5697, hsa-miR-548e-3p, hsa-miR-548f-3p,
hsa-miR-8485, hsa-miR-5011-5p, hsa-miR-26b-5p, hsa-miR-1185-2-3p, hsa-miR-3650, hsa-miR-548az-3p, hsa-miR-8064, hsa-miR-627-3p, hsa-miR-4789-3p, hsa-miR-7151-5p
